Gene list: PMC9879425-pone.0280989.s004.XLS-GSE33651 DOWN-The Downregulated Genes Of The GSE33651 Dataset
Species: Homo sapiens
Database: Enrichr library Rummagene signatures
Study: PMC9879425, GSE33651
Set type: gene sets mined from supplementary tables of open-access papers
Resource: https://rummagene.com/

Labelled down (131):
NUTF2 RMI1 LCP1 MICOS13 OFD1 FOSL2 LLGL2 RIOK3 HPGD FKBP2 IFI27 RNASE1 IL17RE THADA MPDU1 CYSTM1 RBM3 NAGPA CFL1 MRPL54 ACTG1 UGCG PLXNB2 PRDX5 AGR2
FCGBP RAB11FIP1 MGAT4B HNRNPL NME6 MRPS35 PCDH15 PDCD4 ABHD17A AHNAK HAUS8 JUP SELENOT TAPBP F11R VRK3 TST ARAF PPARG ALDOC ARG2 TFF2 SRSF10 GALNT6 HOOK2
CYBA ABLIM1 POLD4 SUCLG2 GJB1 TIA1 TFF1 CTNNBL1 KRT75 SEC61G STARD4 SLC16A2 PURA SMIM14 MSANTD2 IGFBP3 GRIK2 TMBIM4 DGCR8 MIF CLTB RAB11FIP2 DNAJC3 HES1 NDUFC2-KCTD14
RAB27A UQCC3 CCDC68 BCL2L14 STT3A ATP2A3 BSG ACSS3 SLC7A8 STAT3 PTK2B HLCS PAQR4 GHSR BBLN NCSTN TMED9 MUC1 BZW1 PBLD DLX4 GNA11 ANG SERPINA6 IFI27L1
CERS6 NDUFC2 RPS15 DHCR24 COPA ALDH6A1 EPN1 CCL5 H2BC13 CRBN ALDH9A1 ALDH3A1 IKZF4 CPSF6 CD79A ARL6IP1 ZNF185 PGC KDELR3 PLEKHA1 SMIM24 IFI27L2 MAN2C1 RPL11 SLC12A2
EIF5 MLPH DBP TESC THSD4 TMEM14A
